Iron uptake and transport(Homo sapiens)
Homo sapiens, Harmonizome dataset WikiPathways Pathways 2014

Set type: pathway

Genes (115):
ABCG2, ARHGEF9, ASIC1, ASIC2, ASIC3, ASIC4, ASIC5, ATP12A, ATP1A1, ATP1A2, ATP1A3, ATP1A4, ATP1B1, ATP1B2, ATP1B3, ATP2C1, ATP2C2, ATP4A, ATP4B, ATP6V0A1, ATP6V0A2, ATP6V0A4, ATP6V0B, ATP6V0C, ATP6V0D1,
ATP6V0D2, ATP6V0E1, ATP6V0E2, ATP6V1A, ATP6V1B1, ATP6V1B2, ATP6V1C1, ATP6V1C2, ATP6V1D, ATP6V1E1, ATP6V1E2, ATP6V1F, ATP6V1G1, ATP6V1G2, ATP6V1G3, ATP6V1H, ATP7A, ATP7B, BSND, C8orf44-SGK3, CLCN1, CLCN2, CLCN3, CLCN7, CLCNKA,
CLCNKB, CLIC2, CP, CYBRD1, FLJ41757, FLVCR1, FTH1, FTL, FXYD1, FXYD2, FXYD3, FXYD4, FXYD6, FXYD6-FXYD2, FXYD7, GABRA1, GABRA2, GABRA3, GABRA4, GABRA5, GABRA6, GABRB1, GABRB2, GABRB3, GABRG2,
GABRG3, GABRR1, GABRR2, GLRB, HEPH, HTR3A, HTR3B, HTR3C, HTR3D, HTR3E, MCOLN1, NALCN, NEDD4L, OSTM1, RAF1, RYR1, RYR2, RYR3, SCNN1A, SCNN1B, SCNN1D, SCNN1G, SGK1, SGK2, SGK3,
SLC11A2, SLC17A3, SLC40A1, SLC46A1, SLC9B2, SLC9C1, STEAP3, TCIRG1, TF, TFRC, TRDN, TSC22D3, UNC79, UNC80, WWP1
